PRKDC
Homo sapiens, miEAA, NPInter mature

microRNAs (78):
- hsa-miR-1257
- hsa-miR-522-3p
- hsa-miR-518f-3p
- hsa-miR-300
- hsa-miR-523-3p
- hsa-miR-7-2-3p
- hsa-miR-1252-5p
- hsa-miR-3152-3p
- hsa-miR-548e-3p
- hsa-miR-551b-3p
- hsa-miR-320b
- hsa-miR-141-3p
- hsa-miR-539-5p
- hsa-miR-548t-5p
- hsa-miR-3065-3p
- hsa-miR-335-3p
- hsa-miR-320c
- hsa-miR-518e-3p
- hsa-miR-663a
- hsa-miR-518d-3p
- hsa-miR-129-2-3p
- hsa-miR-874-3p
- hsa-miR-505-3p
- hsa-miR-218-1-3p
- hsa-miR-519b-3p
- hsa-miR-2114-3p
- hsa-miR-145-3p
- hsa-miR-708-3p
- hsa-miR-4676-3p
- hsa-miR-548p
- hsa-miR-548f-3p
- hsa-miR-888-3p
- hsa-miR-7-1-3p
- hsa-miR-519c-3p
- hsa-miR-892c-3p
- hsa-miR-548x-3p
- hsa-miR-520c-3p
- hsa-miR-944
- hsa-miR-616-3p
- hsa-miR-373-3p
- hsa-miR-320d
- hsa-miR-18a-3p
- hsa-miR-664a-3p
- hsa-miR-4282
- hsa-miR-2115-3p
- hsa-miR-595
- hsa-miR-9-3p
- hsa-miR-513c-5p
- hsa-miR-514b-3p
- hsa-miR-495-3p
- hsa-miR-150-3p
- hsa-miR-1323
- hsa-miR-3123
- hsa-miR-3163
- hsa-miR-579-3p
- hsa-miR-519a-3p
- hsa-miR-3140-3p
- hsa-miR-4259
- hsa-miR-526a-5p
- hsa-miR-320a-3p
- hsa-miR-452-3p
- hsa-miR-1288-3p
- hsa-miR-4290
- hsa-miR-574-3p
- hsa-miR-1908-5p
- hsa-miR-31-3p
- hsa-miR-3199
- hsa-miR-2053
- hsa-miR-548o-3p
- hsa-miR-3148
- hsa-miR-200a-3p
- hsa-miR-381-3p
- hsa-miR-548a-3p
- hsa-miR-455-3p
- hsa-miR-1237-3p
- hsa-miR-648
- hsa-miR-587
- hsa-miR-3154
